# corticotropin-releasing hormone receptor binding

Organism: Macaca mulatta
Source: Gene Ontology annotations
Aspect: molecular function
Evidence codes: IBA biological aspect of ancestor

Binding to a receptor for corticotropin-releasing hormone (CRH), a polypeptide hormone involved in the stress response. It is released by the hypothalamus and stimulates the release of corticotropin by the anterior pituitary gland.

Genes annotated directly (2):
- A0A5F7ZY49: enables, IBA
- UCN2 (urocortin 2): enables, IBA

Further genes annotated to more specific terms (3):
- CRH (corticotropin releasing hormone)
- GNAO1 (G protein subunit alpha o1)
- UCN (urocortin)

Identifier: GO:0051429
Synonyms: corticotropin releasing factor receptor binding; corticotropin-releasing factor receptor binding; CRF receptor binding; CRH receptor binding; CRHR binding
Parent terms: is a peptide hormone receptor binding; is a neuropeptide receptor binding
Child terms with annotated genes: corticotropin-releasing hormone receptor 1 binding (3); corticotropin-releasing hormone receptor 2 binding (4)
